TROAP
Homo sapiens, Harmonizome dataset Pathway Commons Protein-Protein Interactions

trophinin associated protein.  (NCBI Entrez Gene Database, 10024)

Link: http://www.ncbi.nlm.nih.gov/gene/10024
Set type: interacting protein
Association: protein-protein associations from low-throughput or high-throughput protein-protein interaction data
Measurement: association by data aggregation

Genes (62):
ABCD3 AKAP11 ATAD3B BMAL1 BYSL CCDC8 CCNA2 CDK5RAP2 CDKN2A CREBBP CTBP2 DCAF7 DDB1 DYNLL1 DYNLL2 DYNLT1 DYRK1A DYRK1B ELAVL1 ENAH EP300 EP400 ERBB4 FAM117A FAM117B
FAM53C FNTA FNTB FOXK1 GLCCI1 KAT8 KIAA0232 KNSTRN KRT18 KRT8 LZTS2 MAPRE3 MAX MSL3 PPP1R3F PRKACA PRKAR1A PTGES3 RB1 RBL1 RBL2 RNF169 SIPA1L1 SIPA1L2 SIPA1L3
SKI SNAP29 SPAG5 TAF1 TECR TRAF3 TRIM23 TRO UBC USP11 WDR6 ZNF516
